Signature: Viral_Steinau05_6genes
Species: Homo sapiens
Database: GeneSigDB
Description: Table 4. Genes with statistically significant upregulated expression in CIN3. Six genes were indicated by all three analysis methods (BRB Array-Tools  SAM  Focus). Fold changes are shown as calculated by SAM.

Tissue: Viral
Study organism: Human
Source paper: PMID 15876354, Table41

Genes (6):
GRTP1 MRNIP NUDT6 RFX7 RHOT1 UBE2V1
